Set: round ear
Species: Homo sapiens
Database: Harmonizome dataset HPO Gene-Disease Associations
Link: http://compbio.charite.de/hpoweb/showterm?id=HP:0100830
Set type: phenotype
Association: gene-phenotype associations by mapping disease genes to disease phenotypes
Measurement: association by data aggregation

Genes (8):
- ADAMTSL2 (ADAMTS like 2)
- ERF (ETS2 repressor factor)
- FBN1 (fibrillin 1)
- HDAC8 (histone deacetylase 8)
- MYH3 (myosin heavy chain 3)
- TNNI2 (troponin I2, fast skeletal type)
- TNNT3 (troponin T3, fast skeletal type)
- TPM2 (tropomyosin 2)
